Disease: peroxisomal disease
Species: Danio rerio
Database: Alliance of Genome Resources disease annotations
Description: An inherited metabolic disorder that involves peroxisome malfunction.
Identifier: DOID:906
Synonyms: General Peroxisomal Dysfunction; general peroxisomal dysfunctions; Multiple Peroxisomal Dysfunction; Multiple Peroxisomal Dysfunctions; Peroxisomal Disorder; Peroxisomal Disorders
Parent terms: is a inherited metabolic disorder
Child terms with annotated genes: mevalonic aciduria (9); peroxisomal acyl-CoA oxidase deficiency (1); alpha-methylacyl-CoA racemase deficiency (1); Mitchell syndrome (1); peroxisomal biogenesis disorder (28); retinal dystrophy with leukodystrophy (2); D-bifunctional protein deficiency (1); congenital bile acid synthesis defect 4 (1); glutaric acidemia type 3 (1); Refsum disease (4); adrenoleukodystrophy (13); rhizomelic chondrodysplasia punctata (6); acatalasia (1)
Evidence codes: IEA electronic annotation

Associated genes (4):
- pex10 (peroxisomal biogenesis factor 10): implicated via orthology, IEA based on Pex10 (Dme)
- pex13 (peroxisomal biogenesis factor 13): implicated via orthology, IEA based on PEX13 (Sce), Pex13 (Dme)
- pex2 (peroxisomal biogenesis factor 2): implicated via orthology, IEA based on Pex2 (Dme)
- phyh (phytanoyl-CoA 2-hydroxylase): implicated via orthology, IEA based on PHYH (Hsa)

Further genes annotated to more specific terms (55):
abcd1, abcd3a, abcd3b, acbd5a, acbd5b, acox1, acsbg1, acsbg2, agps, amacr, apcs, cat, crp3, crp4, crp5, crp6, crp7, elovl1a, elovl1b, elovl7a, elovl7b, far1, gnpat, gnpat2, hsd17b4,
mmp2, mmp9, mvk, ndrg1a, ndrg1b, nr5a1a, nr5a1b, pex1, pex11b, pex12, pex14, pex16, pex19, pex26, pex3, pex5, pex5la, pex5lb, pex6, pex7, rhoaa, rhoab, rhoac, rhoca, rhocb,
scp2a, scp2b, sugct, tnfa, tnfb
